PRR30 (Homo sapiens): relations recorded in curated interaction databases

PRR30 interacts with CYSRT1 (IntAct/BioGRID) [PMID 32296183]; IL1R2 (BioGRID) [PMID 33961781]; KRTAP6-2 (IntAct/BioGRID) [PMID 32296183]; SPMIP9 (IntAct/BioGRID) [PMID 32296183]; TRIM55 (BioGRID) [PMID 31391242]; TRIM63 (BioGRID) [PMID 31391242].